Curated Gene Ontology annotations of one organism
Evidence codes: IDA direct assay; IPI physical interaction; ISS sequence or structural similarity; TAS traceable author statement

GTPase activity (molecular function, GO:0003924)
- TUBA (Tubulin alpha chain): enables, ISS

P-type proton-exporting transporter activity (molecular function, GO:0008553)
- Q7M290 (Plasma membrane ATPase): enables, ISS

beta-glucosidase activity (molecular function, GO:0008422)
- P60A (Avenacosidase 1): enables, IDA PMID:8013661; enables, TAS PMID:8000004

identical protein binding (molecular function, GO:0042802)
- P60A: enables, IDA PMID:8000004; enables, IDA PMID:9858780

protein binding (molecular function, GO:0005515)
- P60A: enables, IPI with UniProtKB:Q9ZP27 PMID:9858780
- P60B (Avenacosidase 2): enables, IPI with UniProtKB:Q38786 PMID:9858780
- PHYA3 (Phytochrome A type 3): enables, IPI with UniProtKB:Q43125 PMID:9651577

chloroplast (cellular component, GO:0009507)
- P60A: located in, IDA PMID:8000004

plasma membrane (cellular component, GO:0005886)
- Q7M290: located in, IDA PMID:16665938

proton transmembrane transport (biological process, GO:1902600)
- Q7M290: involved in, ISS

Organism: Avena sativa
